Organism: Saccharomyces cerevisiae S288C
Source: Saccharomyces Genome Database phenotype annotations

Genes whose perturbation gives this phenotype (1):
- CTT1 (catalase T): null, classical genetics, glucose (5%), reduction in the activity of catalase relative to wt cells where an increase is observed in cells gr PMID:34693568

Phenotype: protein activity: decreased (resveratrol)
Parent terms: is a protein activity: decreased
